Organism: Saccharomyces cerevisiae S288C
Source: Saccharomyces Genome Database phenotype annotations

Genes whose perturbation gives this phenotype (9):
- CAN1 (arginine permease CAN1): null, classical genetics, increased expression of FLO1 mRNA from 6 hours onward in calcium ion-supplemented conditions compare PMID:38903792
- CCH1 (calcium channel protein CCH1): null, classical genetics, significant increase in the accumulation of MID1 mRNA in the null mutant treated with CaCl2 relative PMID:41427904
- MID1 (Mid1p): null, classical genetics, significant increase in the accumulation of CCH1 mRNA in the null mutant treated with CaCl2 relative PMID:41427904
- RIM101 (alkaline-responsive transcriptional regulator RIM101): null, classical genetics, increase in the expression of PMC1 relative to wt in the presence of calcium-induced stress PMID:32891431
- RIM13 (Rim13p): null, classical genetics, increase in the expression of PMC1 relative to wt in the presence of calcium-induced stress PMID:32891431
- RIM20 (Rim20p): null, classical genetics, increase in the expression of PMC1 relative to wt in the presence of calcium-induced stress PMID:32891431
- RIM21 (Rim21p): null, classical genetics, increase in the expression of PMC1 relative to wt in the presence of calcium-induced stress PMID:32891431
- RIM8 (Rim8p): null, classical genetics, increase in the expression of PMC1 relative to wt in the presence of calcium-induced stress PMID:32891431
- RIM9 (Rim9p): null, classical genetics, increase in the expression of PMC1 relative to wt in the presence of calcium-induced stress PMID:32891431

Phenotype: RNA accumulation: increased (calcium dichloride)
Parent terms: is a RNA accumulation: increased
